Organism: Rattus norvegicus
Source: Gene Ontology annotations
Aspect: molecular function
Further genes annotated only to more specific terms: 1680
Evidence codes: IEA electronic annotation; ISO sequence orthology

Genes annotated directly (1):
- Ucp1 (uncoupling protein 1): enables, IEA; ISO

GO term: purine ribonucleotide binding
Binding to a purine ribonucleotide, any compound consisting of a purine ribonucleoside that is esterified with (ortho)phosphate or an oligophosphate at any hydroxyl group on the ribose moiety.
Identifier: GO:0032555
Parent terms: is a purine nucleotide binding; is a ribonucleotide binding
Child terms with annotated genes: adenyl ribonucleotide binding (1342); guanyl ribonucleotide binding (370)
